# FRK (fyn related Src family tyrosine kinase)

Organism: Homo sapiens
Source: PTMsigDB
Category: kinase substrate sites from in vitro kinase-to-phosphosite screens

Substrates and sites (58):
- ACP1 (acid phosphatase 1): Y143
- ARHGAP12 (Rho GTPase activating protein 12): Y243
- ARHGAP5 (Rho GTPase activating protein 5): Y1109
- ATG2B (autophagy related 2B): Y2012
- ATP2B1 (ATPase plasma membrane Ca2+ transporting 1): Y1093
- BCAR1 (BCAR1 scaffold protein, Cas family member): Y280
- CALU (calumenin): Y275
- CAST (calpastatin): Y701
- CDK13 (cyclin dependent kinase 13): Y399
- CEP170 (centrosomal protein 170): Y532
- CFAP97 (cilia and flagella associated protein 97): Y292
- CLINT1 (clathrin interactor 1): Y293
- CNBP (CCHC-type zinc finger nucleic acid binding protein): Y92
- DDR2 (discoidin domain receptor tyrosine kinase 2): Y481
- DIDO1 (death inducer-obliterator 1): Y1700
- DSP (desmoplakin): Y56
- EMD (emerin): Y161
- EWSR1 (EWS RNA binding protein 1): Y222
- FRK (fyn related Src family tyrosine kinase): Y355; Y245
- GTPBP4 (GTP binding protein 4): Y423
- H0Y6A0: Y196
- H1-4 (H1.4 linker histone, cluster member): Y71
- HNRNPA2B1 (heterogeneous nuclear ribonucleoprotein A2/B1): Y247; Y347
- HNRNPH1 (heterogeneous nuclear ribonucleoprotein H1): Y276
- HNRNPUL2 (heterogeneous nuclear ribonucleoprotein U like 2): Y215
- HSPE1 (heat shock protein family E (Hsp10) member 1): Y76
- HTATSF1 (HIV-1 Tat specific factor 1): Y650
- IRS2 (insulin receptor substrate 2): Y742
- LMNA (lamin A/C): Y45
- MCM5 (minichromosome maintenance complex component 5): Y11
- NELFE (negative elongation factor complex member E): Y367
- NOTCH2 (notch receptor 2): Y2470
- NUP62 (nucleoporin 62): Y422
- OSBP (oxysterol binding protein): Y394
- PCYOX1 (prenylcysteine oxidase 1): Y421
- PDCD6IP (programmed cell death 6 interacting protein): Y319
- PPP1R11 (protein phosphatase 1 regulatory inhibitor subunit 11): Y64
- PPP5C (protein phosphatase 5 catalytic subunit): Y313
- RAB1B (RAB1B, member RAS oncogene family): Y5
- RBM3 (RNA binding motif protein 3): Y118; Y125; Y127
- RFC2 (replication factor C subunit 2): Y34
- RPL23A (ribosomal protein L23a): Y74
- RPS16 (ribosomal protein S16): Y82
- SAP30BP (SAP30 binding protein): Y149
- SCYL1 (SCY1 like pseudokinase 1): Y624
- SF3A3 (splicing factor 3a subunit 3): Y479
- SLC7A6OS (solute carrier family 7 member 6 opposite strand): Y300
- SNAP29 (synaptosome associated protein 29): Y44
- SNRNP70 (small nuclear ribonucleoprotein U1 subunit 70): Y126
- SPTBN1 (spectrin beta, non-erythrocytic 1): Y777
- SRSF2 (serine and arginine rich splicing factor 2): Y3
- TBL1XR1 (TBL1X/Y related 1): Y446
- TJAP1 (tight junction associated protein 1): Y277
- TJP1 (tight junction protein 1): Y669
- TLN1 (talin 1): Y127
- TXNRD1 (thioredoxin reductase 1): Y277
- UFD1 (ubiquitin recognition factor in ER associated degradation 1): Y261
- UPF3B (UPF3B regulator of nonsense mediated mRNA decay): Y429
